Organism: Homo sapiens
Source: ChEA3 tissue library, innate immunity
Content: genes co-expressed with the factor in samples of this tissue

Co-expressed genes (300):
CFAP251, GDF7, WASF5P, RP11-588F10.1, DNAJB5P1, RP11-667M19.5, PCMTD1P7, CTAGE12P, OR7E66P, RP3-468K18.7, CDK2AP2P1, GM2AP2, IBA57, SNX19P1, RP11-364P2.2, AC103564.6, BRD7P1, TRPV5, OR7E55P, AC009238.6, PLGLA, GJA5, RP13-395E19.2, RP11-462B18.3, EIF1P5,
SHANK3, SCN10A, AFAP1L1, AC073055.2, KLK13, SALL4, OR2A42, TPPP2, SLC6A6P1, CH17-262O2.2, AC090498.1, OTUB2, GOLGA6L3P, KEL, AC010646.3, FEM1A, SLC9A2, ITGA3, ATP5PBP5, GAL, EPB41L1, GPAT2, ADCY3, ABHD17AP6, TMEM114,
RP11-82H13.2, IGKV1OR9-2, ELOCP2, RAPGEF3, DUSP13B, ALPK3, COL8A2, GALNS, FTMT, CDH23, SLC48A1, WI2-2334D6.1, RP11-386G11.11, WWOX, ST14, BP-2171C21.6, CTD-2312P21.1, AC006014.7, RP11-71B7.1, TCEA1P1, OR2A1, G6PD, PSG2, AF224669.3, NMRK2,
RHOBTB2, SDC1, RPL21P107, MYL9, MEP1A, SLC15A5, ASPHD1, PCARE, MUC20P1, SPOCD1, CYGB, RP11-119J18.1, VAX1, MTND5P25, FCMR, MFSD12, TBC1D3JP, SLC6A7, RP11-309L24.4, SMPD1, WFIKKN2, TMEM151A, KANK4, GM2A, CDK18,
OSBP2, KCP, ACTN1, RP5-1120P11.4, DOCK3, GGT8P, CIRSR, CLPTM1, ADRA2B, RP11-338C15.2, BCAR1, CHIT1, PTCHD3P3, OR8B5P, PHKA1, KCNA10, SLC15A3, LOC102723475, RGS20, SH3RF3, RP11-152F13.10, TRPV6, TGM2, RPL17P1, HAUS6P3,
TM4SF19, ACOT2, GPC4, EEF1E1-BLOC1S5, GDF15, USP2, GIPC3, OXER1, PPDPF, MBL1P, POMGNT2, LSP1, MUC20, MEIS3P1, CTD-2224J9.8, EMILIN1, IQGAP3, SLC26A11, AC037459.4, AC073464.4, TMEM91, TMEM63A, RHBDF1, CSTB, RHOD,
SLC38A12, DEXI, TRPV2, ARHGEF34P, ME3, GUSB, TMEM266, CHI3L1, ITGAX, NCLN, SHB, ANKRD26P3, HMG20B, ERGIC1, CYSTM1, VWF, LRRC8A, RP13-582O9.6, RP11-807H22.6, ARHGEF5, PRSS41, TATDN2P2, SLC29A3, C19orf38, ANKRD34A,
RRBP1, OVOL1, SULT1C2, HIC2, HTT, RTN4R, VWA5A, GARIN1A, GS1-124K5.10, CD52, ALX3, RNF5P1, TIE1, PIP5K1C, GPRC5D, ITPK1, CTAGE9, APOOL, IGF2R, MTND4P6, NCAPH, MYOD1, FLNA, ZNF385A, DGKZP1,
RP1-309K20.6, KLK4, CCDC162P, EPAS1, RP11-565P22.6, CT55, OR2A2, SDS, TOM1L2, SLAMF9, RP11-96C23.11, MINDY1, RP11-646I19.1, GALNT6, PI4KA, ITGB1BP1, WASF2, DOP1B, PHLDA3, MRPL35P2, ATP6V0C, AC255361.1, MMP21, RPL35P6, ZNF322P1,
MADD, RP11-20I23.1, CHCHD10, SLC49A3, RSPH3, TOMM40, KCNJ1, AC005077.7, TEKTIP1, MGLL, LPAR4, VAT1, CORO2A, DNASE2B, HPCAL1, DHRS11, NDUFV3, LSR, TEX2, CYP4X1, KCNAB2, ATP13A2, SHMT1P1, LONP1, CSPG4P5,
LAYN, PI4KAP2, ARR3, PC, NACC1, HSD3B7, THRA, RP11-574F21.3, RP11-15E1.4, RP4-592A1.2, RP11-524L6.3, RP11-318A15.7, ST6GALNAC4, DDO, PEX14, RP3-401D24.1, D2HGDH, MPRIPP1, APOC1, PRDX6, TTYH3, ASCL3, EIF4G1, RNF103-CHMP3, KRT78,
ALDH3B1, RP11-544M22.13, OR2M3, CD276, PKD1L1, ITPKB, PEBP4, RTL8B, MLPH, KARS1P3, FGR, HAAO, TBC1D2, RP11-616M22.10, ACOT4, NHSL3, ZFP91-CNTF, DPPA4, MGARP, DPYS, GAPDHP66, CLMP, TEAD3, RP11-214J9.1, ZYX

Transcription factor: KLF15 (KLF transcription factor 15)
